Organism: Mus musculus
Source: CellMarker 2.0
Tissue: Breast
Condition: normal

Marker genes (2):
- Cd8b1 (CD8 subunit beta 1): experiment (PMID 33378681)
- Cd8a (CD8 subunit alpha): experiment (PMID 33378681)

Cell type: CD8+ T cell, Breast
Cell Ontology: CL:0000625
Papers: Aging-Associated Alterations in Mammary Epithelia and Stroma Revealed by Single-Cell RNA Sequencing. Cell reports 2020 (PMID 33378681)
